Organism: Homo sapiens
Source: Harmonizome dataset GAD Gene-Disease Associations
Set type: disease
Association: gene-disease associations curated from genetic association studies
Measurement: genetic association by data aggregation from genome-wide association and other genetic association studies

Genes (481):
ATP5F1A, NCOA2, XRCC3, JAZF1, SLC39A10, NDUFB2, AURKA, EZHIP, UGT2B17, PSD3, TNFRSF11B, GSTP1, SLC39A8, TLR7, INHA, DNMT3B, SMAD3, HSD3B2, CASP9, CRY2, ACSL6, CCR5, SDHC, CYP27B1, SSTR3,
EPHX1, CCND1, ITGB3, NOS3, FGFR3, NSMCE2, CXCL12, BCAS1, TP53, ARHGDIB, EHBP1, CCL5, CD14, CDKN1B, NFKB1, MSH3, RAD51, CRP, ITGA2, TUB, PRL, VEGFA, GHR, TTPA, TCF20,
NAT1, HSD17B4, BICD1, MPO, CYP11A1, SLCO1B3, NDUFA10, TERT, COMT, LTA, MT-CO3, CREB5, KLK5, GSTA1, NDUFB6, RNASEL, IRS2, PIP, SELENOF, ACVR2A, PIK3C2A, ALOX5, MYC, PODXL, NOS2,
BRCA2, IL5, BRCA1, ADIPOQ, IL13, MED1, IRAK4, KLK13, PKHD1, LRP2, CIDEB, INS, IGFBP3, TIRAP, HPC3, MC2R, CHST11, ERCC4, COX7A2, LHB, CYP1B1, HSD17B1, APC, NDUFS2, EEFSEC,
COL4A2, TLR6, TYR, CYP19A1, SEMA3B, EPHB2, GCNT2, FGFR4, IL1A, MSH6, MSR1, DAP3, SDHA, MTHFR, LEP, LDAH, FASN, TCN1, UNG, IL4, TCF7L2, ESR2, SSTR4, LZTS1, SEMA3F,
TLR1, INHBA, SLC19A1, HSPA1L, GSPT2, APOL3, COX6C, HSD3B1, NDUFB8, ALOX12, LMTK2, NDUFV2, GPX4, TTLL1, LHCGR, HSD17B3, TMPRSS2, MDM4, ANKRD55, SLC30A5, VPS52, MCAT, TLR2, PMS2, MIR146A,
RFC1, THBS1, NDUFB9, FMN1, SLC17A6, CYP3A7, RMI1, TNFRSF10A, ACE, MGMT, GSTT1, HPN, TGFB1, XRCC4, TIMELESS, RHBDL2, RPN1, XPC, TNF, HIF1AN, ERCC6, NUDT11, IGF2-AS, ATP5PO, CPA4,
PPARA, KLK11, IRAG1, IL6, PRLR, NDUFV3, PCGF2, INHBB, SHBG, NCOA3, MAGED1, PPARG, HIF1A, BMAL1, PAH, NDUFA9, SORCS2, SSTR2, MT-ATP6, UGT2B15, KALRN, MLH1, XRCC6, MT-CO1, C2orf80,
CTDSPL, COX4I2, CYP3A4, PALB2, EGFR, NDUFA5, MTHFD1, HGF, GSTM1, FSTL1, TLR4, ETV1, CYP1A2, FSHR, SLC30A9, SEC14L2, BIK, TLR8, HSD17B2, NAT2, AKR1C2, APTX, UQCRFS1, ERCC2, BNIP1,
KLK8, POU5F1B, ERCC1, ELAC2, EMP3, TNRC6B, CYP27A1, PRKDC, CASP8, CDKN1A, TCN2, FH, SOD3, NXPH1, KLK7, MYH11, PPARGC1B, PPARGC1A, PVT1, DAB2IP, AMACR, SRD5A2, ABCG2, RYR1, ATM,
VDR, CYP24A1, NDUFS6, MARS1, NDUFC2, IL2, CHGA, XPR1, KLK9, PDF, MT-CO2, IRS1, MUC1, ERCC5, COX7B2, PGR, PTGS2, ESCO1, TH, AGTR1, PIK3C2B, MSMB, FSHB, AKT1, SLC39A12,
KLK12, KLK1, ZFHX3, FXN, CHEK2, CASR, RNASE1, SST, ARMC2, ANK2, EZH2, CYP2B6, ATP5F1C, SLC30A7, BGLAP, SLC39A9, RXRB, MMUT, TLR5, BCCIP, KLK3, CXCL8, SART1, RFX6, KLK4,
ACVR1, ERBB2, FHIT, SSTR1, COL18A1, SOD2, HAPLN1, SMC5, MICOS13, MACROH2A2, MMP1, PON1, PIK3R3, PIK3R1, APOE, BCL2L13, BCL2L1, TAGLN, SLC30A8, PTEN, UGT2B7, SSTR5, GPX1, HPCX, SLC39A13,
NCOA1, GDF15, ATP5PB, GSTA2, EPDR1, PIK3AP1, TET2, PER3, ZNF462, BRIP1, RUNX1, ERG, MC1R, HFE, XRCC1, CD226, F11, FANCD2, ALDH2, KLK15, NQO1, UGT1A1, AIFM1, NDUFS5, PDLIM5,
CERS4, IGFALS, MUTYH, HADHA, MSH2, PACSIN2, LEPR, CYP17A1, NDUFS4, ID3, MIF, NDUFB5, THADA, SLC30A2, MMP2, MDM2, PDIA3, SLC30A10, PIK3CA, TRPV6, MTCP1, UGT1A9, CYP3A43, SELENOP, FRZB,
ATP5MC2, CDH1, SULT1A1, HNF1B, PER2, CTBP2, GSTM3, ACP2, GC, CUBN, RELB, TLR3, ITGA6, ESR1, CAMK1D, HLA-A, RMC1, IL1RN, BNIP3L, NDUFAF2, PGK1, FOLH1, EGF, PIK3CD, ITGB1,
CYP2D6, IL1B, IRAK1, VKORC1, PSAP, KLK2, MMP9, PARP1, CGA, POMC, CTSB, KLK10, ABCE1, IGF1, KIFAP3, AR, NUDT10, KLF6, NBN, SOD1, LRATD2, CAV1, FOXP4, SLC22A3, CCL2,
MAOA, ZNF718, ABCB1, NCOA4, IGFBP1, NDUFS1, UQCRB, ESRRB, BCL2, CLOCK, TLR10, TLR9, GPRC6A, APEX1, ATP5MF, MTSS1, FANCG, PER1, MTR, PITX3, RBFOX2, CYP3A5, MT-ND2, IL10, CYP1A1,
OGG1, IGF2, CYP2E1, ANXA2, MT-ND6, CSNK1E, CFTR, USP7, ZHX2, IL18, CAV2, SHANK3, SDHB, NPAS2, RXRA, MTRR, SRD5A1, CRY1, POLI, NKX3-1, ATP5PF, KLK14, TGFBR1, MMP7, SLC30A6,
GALNT18, AKR1C3, COX7A2L, SHMT1, SULT1A2, KLK6

Gene list: prostate cancer
A male reproductive organ cancer that is located_in the prostate. (Human Disease Ontology, DOID_10283)
